Organism: Homo sapiens
Source: ChEA3 tissue library, innate immunity
Content: genes co-expressed with the factor in samples of this tissue

Co-expressed genes (300):
ENKD1, NFKBIL1, GUK1, NUDT18, ZNF205, ELOF1, FBXL15, WDR24, ZNF837, SWI5, TUSC2, GLI4, PTOV1, TMEM203, C16orf86, CHMP2A, RPUSD1, NOSIP, PGLS, BAD, DYRK1B, CDC34, CD2BP2, ARF5, OXLD1,
PQBP1, CLTB, SURF1, STUB1, PKN1, XAB2, NME3, RBM10, ATG4D, VPS28, RFXANK, ETFB, TCF25, NAPRT, CUEDC2, TPGS1, SAT2, LRRC45, STK11, SPSB3, MED16, FBXW4, SCAND1, PPP6R2, EIF3G,
AC012314.1, AC012314.2, AC012314.3, AC012314.4, AC012314.5, AC012314.6, ARFGAP1, LMAN2, PARD6A, LYG1, RPL18, AURKAIP1, IFT27, MIB2, ZNF524, EMC9, TMEM205, ZNF581, MXD4, UFSP1, BTBD2, NMRAL1, CCDC61, JOSD2, BUD31,
TMEM265, EDF1, SF3B5, LAMTOR4, FAAP20, NDUFB11, CPTP, MRPL28, WDR83OS, COX4I1, CCHCR1, PFDN5, ERGIC3, PNPLA2, LRRC14, PIH1D1, FIS1, IFT43, NSMCE1, SSNA1, RABAC1, POLL, CENPB, DGCR6L, SPRN,
NOP53, KAT8, NDUFB10, PIGQ, ANAPC11, BACC1, CCM2, PTDSS2, PARL, WASH6P, DENND6B, TRAPPC1, BRMS1, KLHDC3, SART1, ARL6IP4, E4F1, NELFB, DAPK3, COPE, PEX16, TRMU, MCRIP1, ZNF358, RP11-430K21.2,
UBXN1, NDUFA13, EEF1D, B4GALT7, AP003419.11, KLHL22, GFER, CHKB, ZNF428, OPRL1, USP20, WASHC1, CCDC12, PPP4C, DCTN3, MRPS11, ZNF32, BOLA1, FO538757.1, ABTB1, FASTK, CCDC124, ALKBH7, COX6B1, FZR1,
MZT2B, ATRIP, TSPO, MXD3, CYBA, CDK5RAP3, ROMO1, TSR3, GADD45GIP1, ANTKMT, ARRDC1, CFAP410, ATG101, RP11-710M11.1, HRAS, INTS11, TMED1, NRM, LAMTOR2, NDUFA11, ACOT8, GNB2, SHARPIN, ZFYVE19, WASH3P,
DNAJC4, AKAP8L, SSR4P1, DMAP1, TMEM187, MRPL41, MAP2K2, GMFG, PCP2, CNPY3, SUPT5H, TST, VPS16, MBD3, TOP3BP1, TRNAU1AP, TMEM219, RAB24, EIF4EBP3, TMEM160, TFPT, MRPL55, CDK10, TAFAZZIN, ACD,
CATSPER1, RANBP3, TMUB1, SPSB2, FAM234A, SULT1A3, ZFAND2B, FAU, ECSIT, S100A6, MSRB2, NDUFS6, RP11-434D12.1, PRDX5, FAM50A, GABARAP, RGL2, ZNHIT2, STK16, MAN1B1, B3GAT3, VPS4A, SURF2, S100A4, GDPD3,
PUSL1, BCL7C, CHMP1A, CST3, CTD-2192J16.22, FKBPL, VPS51, MRPL20, ZNF467, EXOSC4, ADCK5, DNLZ, PAXX, WASH2P, WDR13, DHRS4L2, AC104534.3, ANAPC2, FAM32A, STK11IP, NDUFB7, ISCA2, LRRC23, NAT14, ZFPM1,
PHPT1, CHMP6, CIAO2B, RPS9, GPR137, ELOB, NDUFS7, ATP5F1D, SERPINB6, DALRD3, PCIF1, MRPL53, PSTPIP1, GPAA1, NDUFA2, LEMD2, BAX, TMEM222, LSM10, TP53I13, UQCR11, STXBP2, TSSC4, PSMD4, PSMB10,
POP7, CTD-2192J16.20, CORT, SAXO4, MRPL43, SNORC, AIP, CTB-50L17.10, LYPLA2, ITPA, CFD, RAPSN, DGUOK, SIRT6, POLR2L, GFUS, ZNF444, FLYWCH2, RIN1, ZFTRAF1, CCDC85B, PLEKHJ1, POLR2E, NAA10, MIIP

Transcription factor: ZNF446 (zinc finger protein 446)
